GO term: NADH dehydrogenase (ubiquinone) activity
Species: Candida parapsilosis CDC317
Database: Gene Ontology annotations
Description: Catalysis of the reaction: NADH + ubiquinone + 5 H+(in) = NAD+ + ubiquinol + 4 H+(out).
Identifier: GO:0008137
Synonyms: ubiquinone reductase activity
Parent terms: is a NADH dehydrogenase activity; is a electron transfer activity; is a proton transmembrane transporter activity; is a oxidoreduction-driven active transmembrane transporter activity; is a oxidoreductase activity, acting on NAD(P)H, quinone or similar compound as acceptor; is a active monoatomic ion transmembrane transporter activity
Aspect: molecular function
Evidence codes: IEA electronic annotation

Genes annotated directly: enables, IEA (8):
- ALI1 (Ali1p)
- CapafMp11 (NADH dehydrogenase subunit 6)
- CPAR2_200690 (uncharacterized protein)
- FESUR1 (Fesur1p)
- nad3 (NADH dehydrogenase subunit 3)
- nad4 (NADH dehydrogenase subunit 4)
- nad5 (NADH dehydrogenase subunit 5)
- NDH51 (Ndh51p)
